Organism: Saccharomyces cerevisiae S288C
Source: Alliance of Genome Resources disease annotations
Evidence codes: IEA electronic annotation

Associated genes (1):
- ADP1 (putative ATP-dependent permease ADP1): marker via orthology, IEA based on ABCG2 (Hsa)

Further genes annotated to more specific terms (2):
GAT1, GZF3

Disease: acute megakaryocytic leukemia
An acute myeloid leukemia that derives from blood-forming tissue in which megakaryocytes proliferate in the bone marrow and circulate in the blood in large numbers.
Identifier: DOID:8761
Synonyms: acute megakaryoblastic leukaemia, FAB M7; acute megakaryoblastic leukemia; acute megakaryoblastic leukemia, FAB M7; acute megakaryoblastic leukemias; Acute Megakaryocytic Leukemias; acute myeloid leukemia, M7
Parent terms: is a acute myeloid leukemia
Child terms with annotated genes: myeloid leukemia associated with Down Syndrome (2)
